UDP-N-acetylglucosamine transmembrane transport
Gallus gallus, Gene Ontology annotations

The process in which UDP-N-acetylglucosamine is transported across a membrane.

Identifier: GO:1990569
Parent terms: is a pyrimidine nucleotide-sugar transmembrane transport
Aspect: biological process
Evidence codes: IBA biological aspect of ancestor; IEA electronic annotation

Genes annotated directly (4):
- A0A8V0XUZ9: involved in, IEA
- SLC35B4 (solute carrier family 35 member B4): involved in, IBA; IEA
- SLC35D1 (solute carrier family 35 member D1): involved in, IEA
- TMEM241 (transmembrane protein 241): involved in, IEA
